Organism: Danio rerio
Source: ZFIN single-gene phenotypes, by affected structure or process
Aspect: molecular function

Genes whose perturbation gives this phenotype (1):
- nsd2 (nuclear receptor binding SET domain protein 2): (decreased process quality) WT + MO1-nsd2 ZDB-PUB-101018-30

Phenotype: histone H3K36 dimethyltransferase activity
Catalysis of the reaction: L-lysyl36-[histone H3] + 2 S-adenosyl-L-methionine = 2 H+ + N6,N6-dimethyl-L-lysyl36-[histone H3] + 2 S-adenosyl-L-homocysteine. This reaction is the successive addition of two methyl groups to the lysine residue at position 36 of histone H3, producing histone H3K36me2.
Identifier: GO:0140954
Synonyms: histone H3K36 dimethylase activity; histone H3K36 mono/dimethylase activity; histone lysine N-dimethyltransferase activity (H3-K36 specific)
Parent terms: is a histone H3K36 methyltransferase activity
